chorismate synthase activity
Candida albicans SC5314, Gene Ontology annotations

Catalysis of the reaction: 5-O-(1-carboxyvinyl)-3-phosphoshikimate = chorismate + phosphate.

Identifier: GO:0004107
Parent terms: is a carbon-oxygen lyase activity, acting on phosphates
Aspect: molecular function
Evidence codes: IBA biological aspect of ancestor

Genes annotated directly (1):
- ARO2 (bifunctional chorismate synthase/riboflavin reductase): enables, IBA
